# HG2+

Organism: Homo sapiens
Source: Harmonizome dataset DGIdb Drug Targets 2026
Set type: drug
Association: protein-drug associations by data aggregation and curation
Measurement: association by data aggregation

Genes (10):
AQP6 AQP10 MIP AQP2 AQP5 AQP8 AQP3 AQP7 AQP9 AQP1

Link: https://dgidb.org/results?searchType=drug&searchTerms=HG2+
